# hedgehog family protein binding

Organism: Homo sapiens
Source: Gene Ontology annotations
Aspect: molecular function
Evidence codes: IBA biological aspect of ancestor; IEA electronic annotation; IPI physical interaction; TAS traceable author statement

Binding to a member of the hedgehog protein family, signaling proteins involved in development.

Genes annotated directly (3):
- HHIP (hedgehog interacting protein): enables, IPI with DHH PMID:19561611; IPI with UniProtKB:Q62226 PMID:19561611
- PTCH1 (patched 1): enables, IPI with UniProtKB:P97812 PMID:9811851; IPI with UniProtKB:Q61488 PMID:9811851; IPI with UniProtKB:Q62226 PMID:9811851; IBA; 1 more
- PTCH2 (patched 2): enables, TAS PMID:11001584; IPI with UniProtKB:P97812 PMID:9811851; IPI with UniProtKB:Q61488 PMID:9811851; IPI with UniProtKB:Q62226 PMID:9811851; 2 more

Identifier: GO:0097108
Parent terms: is a protein binding
